NKX2-3 (NK2 homeobox 3)
Homo sapiens, ChEA3 tissue library, skin

Content: genes co-expressed with the factor in samples of this tissue

Co-expressed genes (300):
RHOXF1P3 HMX1 ZNF503 SPDYC HOXB9 RP6-24A23.6 MNX1 POU4F1 SHISA8 GBX1 CDX2 E2F6P4 AMOT ZNF703 LBX1 BARHL2 HOXD13 PRDM13 IRS4 RP11-345F18.1 RPS2 P2RX2 HEY1 NKX2-5 ZNF768
ERFE CRYGD ALKAL1 C19orf81 CSNK1E RADX SPINK2 BCRP1 GATA4 GDI1 PDX1 UTS2R HES4 MAZ ARHGEF25 PRRT4 RPRM RHOXF1P1 FOXC1 NTN1 TMEM59L PALM DHFR IGLVIVOR22-1 CALCB
PARP1 KCNB2 SMTNL2 TMUB1 GRID1 CDK16 CRHR1 RPS4X AC234582.2 PPP4C KCNJ4 KCNJ8 RNF40 SMIM45 FAM50A FOXB2 ESX1 PGLYRP1 PFKL CALY PODN PDIA2 EPHA7 CALM3 FUZ
IRF2BP1 RASGEF1C MBD3 CSPG5 CDT1 NT5C1A CKB EMX1 GJD3 ZNF853 NKX3-2 HDAC1 ARF1 C1QL4 ABCC8 SLAIN1 SLC1A7 HOXA5 BCOR GGT7 RAC3 GSTM3P1 ZCCHC12 GPC3 CYP4F32P
LRFN1 EEF2 SCAF1 TAB1 ADRA2C LRRC14B TBC1D10B DEAF1 MTA1 CIMAP1D B4GAT1 CBY2 ADRA2A GPC5 NLGN2 HAND1 EBF4 PKN1 PDXP SOD3 RBBP7 RPL39 ATP6V0E2 BTBD2 DES
CDC25A PRCC PRPS1 ACTN2 KLHDC3 EXO1 SNRNP70 BCORL1 AC009065.1 KIF7 ABCA3 BIN1 FOXRED2 ADGRB2 C1orf35 CCDC102A EMD NYAP1 CTB-50L17.10 LRP3 KHSRP TMEM121 FKBP8 TBKBP1 RP11-440J4.2
HBQ1 HNRNPLP2 PHGDH CDIPT RPS9 PTGIS OGFR SIX5 EEF1G AC104389.2 GSC CLEC4F MMD2 PRR14 SOX12 TCAP XIRP1 DEFA4 TAOK2 RP11-958N24.1 ELN ISYNA1 URAD LRRC24 FAM3A
NTMT2 SBF1 GRK6 OBSL1 ASB12 HSPG2 FNDC1 KCNJ12 RETN RP11-549B18.3 BP-2171C21.4 MYL2 C6orf58 MUC7 CDC42EP1 STATH TNNC1 BPIFB2 CRISP3 RPL4 ADGRA2 PPP5C ZG16B LLFOS-48D6.2 ODAM
DMBT1 NUP62CL NUDT19P3 FDCSP PYCR2 PPP1R9B KCTD17 C2orf72 KLHL40 MUC5B TNRC18 ACTA1 MLLT1 PTH1R MEGF8 COQ8A CRNN POLD1 MGAT3 PRRC2A RP11-178C3.8 SLN CTC-360G5.8 MYBL2 MED16
SETD1A ADGRD1 STK11 CDC7 ATP2A1 SOWAHA GGTLC4P PVALB SMARCB1 DEFA3 CSRP3 LONP1 HMGN1 KDM5C FBXL19 NRAP MYH7 IKBKGP1 ZBTB47 PRKCSH PNPLA2 PGM1 TSC22D3 TP53I11 LOXL1
PKD1P1 NKX2-2 MB TBC1D9B TP53I13 ITGA7 MYBPC2 DHX30 STRN4 MYBPC1 MIF HAPLN3 MAF1 SLC4A2 CTBP1 ART5 ZNF865 ECEL1 TCN1 RABL6 ATF4 C10orf62 IDH2 HPCAL4 TNNT3
UBE2M NUMBL TAS2R2 RP11-613E4.4 ABL1 BEX2 NUP210 ANKRD34B USP1 FZR1 SMC1A RP11-578F21.10 STK25 TMEM250 FLT4 MPP2 A4GALT KRT4 ADAMTS13 KLHL41 C14orf180 PPP1R3A MDK PIGR EGFL6
